Organism: Candida tropicalis MYA-3404
Source: Gene Ontology annotations
Aspect: molecular function
Evidence codes: IEA electronic annotation

Genes annotated directly (1):
- ERG6: enables, IEA

GO term: sterol 24-C-methyltransferase activity
Catalysis of the reaction: S-adenosyl-L-methionine + zymosterol = fecosterol + H+ + S-adenosyl-L-homocysteine.
Identifier: GO:0003838
Synonyms: delta(24)-sterol C-methyltransferase activity; sterol 24C methyltransferase activity
Parent terms: is a C-methyltransferase activity; is a S-adenosylmethionine-dependent methyltransferase activity
